Organism: Homo sapiens
Source: miEAA, GO Annotations indirect mature

microRNAs (40):
- hsa-miR-190a-3p
- hsa-miR-4263
- hsa-miR-6812-5p
- hsa-miR-6756-5p
- hsa-miR-4799-5p
- hsa-miR-20a-5p
- hsa-miR-520c-3p
- hsa-miR-6747-5p
- hsa-miR-3609
- hsa-miR-342-5p
- hsa-miR-26b-5p
- hsa-miR-106a-5p
- hsa-miR-519d-3p
- hsa-miR-1277-5p
- hsa-miR-7155-5p
- hsa-miR-219a-5p
- hsa-miR-335-5p
- hsa-miR-1271-5p
- hsa-miR-4463
- hsa-miR-3924
- hsa-miR-526b-3p
- hsa-miR-20b-5p
- hsa-miR-17-5p
- hsa-miR-505-3p
- hsa-miR-6737-5p
- hsa-miR-106b-5p
- hsa-miR-4651
- hsa-miR-6739-5p
- hsa-miR-608
- hsa-miR-548ah-5p
- hsa-miR-4664-5p
- hsa-miR-6766-5p
- hsa-miR-93-5p
- hsa-miR-576-5p
- hsa-miR-106b-3p
- hsa-miR-450a-1-3p
- hsa-miR-3153
- hsa-miR-6733-5p
- hsa-miR-5011-5p
- hsa-miR-6819-5p

microRNA set: mesenchymal cell proliferation involved in ureteric bud development (GO:0072138)
